GO term: inorganic anion import across plasma membrane
Species: Canis lupus familiaris
Database: Gene Ontology annotations
Description: The directed movement of inorganic anions from outside of a cell, across the plasma membrane and into the cytosol.
Identifier: GO:0098658
Synonyms: inorganic anion import into cell
Parent terms: is a inorganic anion transport; is a inorganic ion import across plasma membrane
Aspect: biological process
Evidence codes: IEA electronic annotation

Genes annotated directly (1):
- SLC6A1 (solute carrier family 6 member 1): involved in, IEA
